TAF9B (TATA-box binding protein associated factor 9b)
Homo sapiens, RegNetwork

Targets (3):
- DRAP1 (DR1 associated protein 1)
- RUNX1T1 (RUNX1 partner transcriptional co-repressor 1)
- TP53 (tumor protein p53)
